NONHSAG036587
Homo sapiens, miEAA, NPInter precursor

microRNAs (3):
hsa-mir-222, hsa-mir-137, hsa-mir-32
